GO term: low-affinity phosphate transmembrane transporter activity
Species: Homo sapiens
Database: Gene Ontology annotations
Description: Enables the transfer of phosphate from one side of a membrane to the other. In low-affinity transport the transporter is able to bind the solute only if it is present at very high concentrations.
Identifier: GO:0009673
Synonyms: low affinity phosphate transmembrane transporter activity
Parent terms: is a phosphate transmembrane transporter activity
Aspect: molecular function
Evidence codes: TAS traceable author statement

Genes annotated directly (1):
- ADAMTS8 (ADAM metallopeptidase with thrombospondin type 1 motif 8): enables, TAS PMID:10610729
